GO term: monomeric IgA immunoglobulin complex
Species: Gallus gallus
Database: Gene Ontology annotations
Description: A protein complex composed of two identical immunoglobulin heavy chains of an IgA isotype and two identical immunoglobulin light chains, held together by disulfide bonds, and present in the extracellular space, in mucosal areas or other tissues, or circulating in the blood or lymph.
Identifier: GO:0071748
Synonyms: monomeric IgA antibody
Parent terms: is a IgA immunoglobulin complex, circulating
Aspect: cellular component
Evidence codes: IEA electronic annotation

Genes annotated directly (1):
- JCHAIN (joining chain of multimeric IgA and IgM): part of, IEA
